Leukocyte:Blood
Homo sapiens, Enrichr library CellMarker Augmented 2021

Set type: marker genes of a cell type
Resource: http://biocc.hrbmu.edu.cn/CellMarker/

Genes (9):
GP1BA, CD3D, CD3E, FCGR3A, CD3G, FCGR3B, PTPRC, CD38, MS4A1
